GO term: endosome organization
Species: Caenorhabditis elegans
Database: Gene Ontology annotations
Description: A process that is carried out at the cellular level which results in the assembly, arrangement of constituent parts, or disassembly of endosomes.
Identifier: GO:0007032
Synonyms: endosome organisation
Parent terms: is a vesicle organization; part of endomembrane system organization
Child terms with annotated genes: multivesicular body organization (1)
Aspect: biological process
Evidence codes: IBA biological aspect of ancestor; IEA electronic annotation; IGI genetic interaction; IMP mutant phenotype

Genes annotated directly (5):
- alx-1 (Apoptosis-linked gene 2-interacting protein X 1): involved in, IMP PMID:17997305
- maa-1 (ACB domain-containing protein): involved in, IGI with rme-1 PMID:16870706; IMP PMID:16870706
- rme-8 (J domain-containing protein): involved in, IEA
- vps-18 (Vacuolar protein sorting-associated protein 18 homolog): involved in, IMP PMID:18923146; IBA
- unc-26 (Synaptojanin): involved in, IMP PMID:10931870

Genes annotated directly: involved in, IBA (11):
- gldi-4 (ZZ-type domain-containing protein)
- sqst-2 (ZZ-type domain-containing protein)
- vps-11 (Vacuolar protein sorting-associated protein 11 homolog)
- sqst-5 (ZZ-type domain-containing protein)
- sqst-4 (ZZ-type domain-containing protein)
- ZK632.12 (uncharacterized protein)
- sqst-1 (ZZ-type domain-containing protein)
- wshc-5 (WASH complex subunit strumpellin)
- sqst-3 (ZZ-type domain-containing protein)
- C56A3.8 (Phosphatidylinositol 4-kinase type 2)
- ZC8.6 (Phosphatidylinositol 4-kinase type 2)

Further genes annotated to more specific terms (1):
ral-1
